# Circadian Rhythm Disorders

Organism: Homo sapiens
Source: DisGeNET, all sources
Class: Disease or Syndrome

Score 0.3 or more (3):
- AHR (aryl hydrocarbon receptor)
- PPARG (peroxisome proliferator activated receptor gamma)
- SGO1 (shugoshin 1)

Score below 0.1, mostly text-mined (8):
PER2, CLOCK, BMAL1, CPA1, ACE, HTR7, JAG2, OPN4

UMLS: C0813142
